Organism: Mus musculus
Source: Mouse Genome Informatics, Mammalian Phenotype annotations of single-gene genotypes

Genes whose perturbation gives this phenotype (3):
- Ercc1 (excision repair cross-complementing rodent repair deficiency, complementation group 1): Ercc1<tm1Jhjh>/Ercc1<tm2Jhjh> PMID:22257940
- Ahr (aryl-hydrocarbon receptor): Ahr<tm1Yfk>/Ahr<tm1Yfk> PMID:23301081
- Nrl (neural retina leucine zipper gene): Nrl<tm1Asw>/Nrl<tm1Asw> PMID:26247368

Further genes annotated to more specific terms (2):
Frmd7, Cadps2

Phenotype: decreased optokinetic reflex
decrease in the nystagmus or deviation of the eyes in response to stimulation of the visual system by movement
Identifier: MP:0014645
Synonyms: decreased OKR
Parent terms: is a abnormal optokinetic reflex
Child terms with annotated genes: decreased horizontal optokinetic reflex (2)
